Organism: Schizosaccharomyces pombe
Source: Gene Ontology annotations
Aspect: biological process
Evidence codes: IDA direct assay

Genes annotated directly (1):
- reb1 (RNA polymerase I transcription termination factor/ RNA polymerase II transcription factor Reb1): involved in, IDA PMID:20850009

GO term: cis-acting DNA replication termination
A DNA replication termination process that is initiated by protein binding to a binding site on the same chromosome, but remote from the termination site, via DNA looping or chromosome kissing.
Identifier: GO:0071946
Synonyms: cis acting DNA replication termination
Parent terms: is a site-specific DNA replication termination
